# Hepatic stellate cells, Liver

Organism: Homo sapiens
Source: ScType database
Tissue: Liver

Expressed markers (43):
- ACTA2 (actin alpha 2, smooth muscle)
- ALB (albumin)
- BGN (biglycan)
- CCL2 (C-C motif chemokine ligand 2)
- CCN1 (cellular communication network factor 1)
- CCN2 (cellular communication network factor 2)
- COL1A1 (collagen type I alpha 1 chain)
- COL1A2 (collagen type I alpha 2 chain)
- COL3A1 (collagen type III alpha 1 chain)
- COLEC11 (collectin subfamily member 11)
- CYGB (cytoglobin)
- DCN (decorin)
- DES (desmin)
- FAP (fibroblast activation protein alpha)
- FGF10 (fibroblast growth factor 10)
- FOXF1 (forkhead box F1)
- GFAP (glial fibrillary acidic protein)
- HGF (hepatocyte growth factor)
- IGFBP3 (insulin like growth factor binding protein 3)
- IGFBP6 (insulin like growth factor binding protein 6)
- IGFBP7 (insulin like growth factor binding protein 7)
- MEG3 (maternally expressed 3)
- MYB (MYB proto-oncogene, transcription factor)
- MYL9 (myosin light chain 9)
- NGFR (nerve growth factor receptor)
- NR1H4 (nuclear receptor subfamily 1 group H member 4)
- OLFML3 (olfactomedin like 3)
- PDGFRA (platelet derived growth factor receptor alpha)
- PPARA (peroxisome proliferator activated receptor alpha)
- PPARG (peroxisome proliferator activated receptor gamma)
- RBP1 (retinol binding protein 1)
- RELN (reelin)
- RGS5 (regulator of G protein signaling 5)
- SEMA7A (semaphorin 7A (JohnMiltonHagen blood group))
- SLC8A1 (solute carrier family 8 member A1)
- SPARC (secreted protein acidic and cysteine rich)
- SYP (synaptophysin)
- TAGLN (transgelin)
- TIMP1 (TIMP metallopeptidase inhibitor 1)
- TPM2 (tropomyosin 2)
- VCL (vinculin)
- VEGFA (vascular endothelial growth factor A)
- WT1 (WT1 transcription factor)
